Smooth Muscle Cell Lung Mouse
Mus musculus, Enrichr library CellMarker 2024

Set type: marker genes of a cell type
Resource: http://bio-bigdata.hrbmu.edu.cn/CellMarker/

Genes (33):
Mfap2 Tbx5 Cd248 Pdgfra Mylk Nt5e Scara5 Mustn1 Pdlim3 Mgp Tpm2 Myocd Enc1 Nnat Actg2 Myh11 Myl9 Robo1 Sms Ednrb Gypc Synpo2 Rgs2 Nrep Mllt3
Igf1 Tagln Fstl1 Chkb Ghr Itga9 Smpx Tgfbi
